# 'de novo' NAD+ biosynthetic process from L-tryptophan

Organism: Sus scrofa
Source: Gene Ontology annotations
Aspect: biological process
Evidence codes: IBA biological aspect of ancestor; IEA electronic annotation

The chemical reactions and pathways resulting in the formation of nicotinamide adenine dinucleotide (NAD+), beginning with the catabolism of L-tryptophan into the precursor quinolinate. NAD+ is a coenzyme that interconverts with its reduced form, NADH, in many redox and catabolic reactions.

Genes annotated directly (4):
- HAAO (3-hydroxyanthranilate 3,4-dioxygenase): involved in, IBA; IEA
- IDO1 (indoleamine 2,3-dioxygenase 1): involved in, IBA
- IDO2 (indoleamine 2,3-dioxygenase 2): involved in, IBA
- NADSYN1 (NAD synthetase 1): involved in, IBA; IEA

Genes annotated directly: involved in, IEA (4):
AFMID, KMO, KYNU, NMNAT2

Identifier: GO:0034354
Synonyms: 'de novo' NAD biosynthetic process from L-tryptophan
Parent terms: is a aromatic amino acid metabolic process; is a NAD+ biosynthetic process; is a indole-containing compound metabolic process; is a proteinogenic amino acid metabolic process
